# BRWD1

Organism: Homo sapiens
Source: miEAA, NPInter mature

microRNAs (187):
hsa-miR-105-3p, hsa-miR-106a-3p, hsa-miR-106b-3p, hsa-miR-10a-3p, hsa-miR-10b-3p, hsa-miR-1208, hsa-miR-1251-5p, hsa-miR-1253, hsa-miR-1255a, hsa-miR-1255b-5p, hsa-miR-1271-5p, hsa-miR-1272, hsa-miR-1276, hsa-miR-1277-3p, hsa-miR-1279, hsa-miR-1283, hsa-miR-129-2-3p, hsa-miR-1294, hsa-miR-1297, hsa-miR-1305, hsa-miR-130a-3p, hsa-miR-130b-3p, hsa-miR-132-3p, hsa-miR-134-5p, hsa-miR-138-2-3p,
hsa-miR-140-3p, hsa-miR-143-3p, hsa-miR-146b-3p, hsa-miR-148a-3p, hsa-miR-148b-3p, hsa-miR-151a-3p, hsa-miR-154-3p, hsa-miR-15a-3p, hsa-miR-15b-3p, hsa-miR-16-1-3p, hsa-miR-17-3p, hsa-miR-181a-3p, hsa-miR-181b-5p, hsa-miR-181c-3p, hsa-miR-181d-5p, hsa-miR-182-3p, hsa-miR-187-3p, hsa-miR-188-3p, hsa-miR-18a-3p, hsa-miR-18b-3p, hsa-miR-1913, hsa-miR-1914-3p, hsa-miR-192-3p, hsa-miR-193a-3p, hsa-miR-195-3p,
hsa-miR-1972, hsa-miR-19a-3p, hsa-miR-19b-1-5p, hsa-miR-19b-2-5p, hsa-miR-200b-3p, hsa-miR-200c-3p, hsa-miR-2052, hsa-miR-208a-3p, hsa-miR-208b-3p, hsa-miR-20a-3p, hsa-miR-20b-3p, hsa-miR-2114-3p, hsa-miR-2115-3p, hsa-miR-212-3p, hsa-miR-214-5p, hsa-miR-221-3p, hsa-miR-222-3p, hsa-miR-23a-3p, hsa-miR-23b-3p, hsa-miR-23c, hsa-miR-26a-2-3p, hsa-miR-26b-3p, hsa-miR-2909, hsa-miR-301a-3p, hsa-miR-301b-3p,
hsa-miR-302a-3p, hsa-miR-302b-3p, hsa-miR-302c-3p, hsa-miR-302d-3p, hsa-miR-302e, hsa-miR-3074-3p, hsa-miR-30a-3p, hsa-miR-30b-3p, hsa-miR-30c-1-3p, hsa-miR-30c-2-3p, hsa-miR-30d-3p, hsa-miR-30e-3p, hsa-miR-3118, hsa-miR-3121-3p, hsa-miR-3136-5p, hsa-miR-3143, hsa-miR-3148, hsa-miR-3156-5p, hsa-miR-3168, hsa-miR-3171, hsa-miR-3174, hsa-miR-324-3p, hsa-miR-331-3p, hsa-miR-335-3p, hsa-miR-337-3p,
hsa-miR-3666, hsa-miR-372-3p, hsa-miR-373-3p, hsa-miR-374b-3p, hsa-miR-376a-3p, hsa-miR-376b-3p, hsa-miR-382-3p, hsa-miR-424-3p, hsa-miR-4251, hsa-miR-4254, hsa-miR-4262, hsa-miR-4269, hsa-miR-4271, hsa-miR-4272, hsa-miR-4275, hsa-miR-4277, hsa-miR-4289, hsa-miR-429, hsa-miR-4292, hsa-miR-4295, hsa-miR-4301, hsa-miR-4308, hsa-miR-4311, hsa-miR-433-3p, hsa-miR-4330,
hsa-miR-4458, hsa-miR-448, hsa-miR-449b-3p, hsa-miR-4500, hsa-miR-450b-3p, hsa-miR-452-3p, hsa-miR-454-3p, hsa-miR-466, hsa-miR-4735-3p, hsa-miR-485-3p, hsa-miR-486-3p, hsa-miR-487a-3p, hsa-miR-494-3p, hsa-miR-497-3p, hsa-miR-499a-3p, hsa-miR-508-3p, hsa-miR-512-3p, hsa-miR-517-5p, hsa-miR-519a-3p, hsa-miR-519b-3p, hsa-miR-519c-3p, hsa-miR-519d-3p, hsa-miR-520a-3p, hsa-miR-520b-3p, hsa-miR-520c-3p,
hsa-miR-520d-3p, hsa-miR-520e-3p, hsa-miR-520f-3p, hsa-miR-520g-3p, hsa-miR-520h, hsa-miR-526b-3p, hsa-miR-532-3p, hsa-miR-543, hsa-miR-544b, hsa-miR-548b-3p, hsa-miR-548l, hsa-miR-548m, hsa-miR-552-3p, hsa-miR-561-3p, hsa-miR-568, hsa-miR-576-3p, hsa-miR-583, hsa-miR-589-3p, hsa-miR-598-3p, hsa-miR-605-5p, hsa-miR-606, hsa-miR-624-3p, hsa-miR-625-3p, hsa-miR-634, hsa-miR-641,
hsa-miR-642a-5p, hsa-miR-656-3p, hsa-miR-661, hsa-miR-764, hsa-miR-875-3p, hsa-miR-888-3p, hsa-miR-921, hsa-miR-93-3p, hsa-miR-938, hsa-miR-943, hsa-miR-96-3p, hsa-miR-98-5p
